Organism: Homo sapiens
Source: ChEA3 tissue library, endocrine glands
Content: genes co-expressed with the factor in samples of this tissue

Co-expressed genes (300):
HPN, NPC2, MPZL2, TMT1B, PRR15, NAB2, LGALS3, INHBB, SLC22A31, LPAR5, RXRG, TSC22D1, TMEM243, ASPNAT, VWA1, TNFSF13, GRB7, MXRA8, UBE2QL1, ST3GAL5, RAB27A, SCX, SSH3, S100A1, RAB25,
TIMM8AP1, STING1, TMC6, DUSP6, GLT1D1, SEMA3F, PTK2B, DUOXA1, LMO3, COL8A2, APLP2, SIGIRR, CTSH, S100A13, SYTL1, OR51E1, RASD2, FOXQ1, TPT1, ORMDL3, EPS8L1, BHLHE40, ETV4, KCNK5, RNF146,
ELMO3, EVPL, TPPP3, IGSF8, BHLHE41, CNKSR1, DHRS3, AP1M2, CYSLTR2, CITED1, AC072052.7, TCERG1L, LSR, SPRY1, C1QTNF5, TMEM278, WDR86, NKX2-1, LTBP3, LCN12, EFHD2, FYN, PRR29, ERFE, RGL3,
AQP1, PGAP3, GALNT12, BDH2, GPR27, EFHD1, PPP1R7, ECRG4, RTL4, DDAH2, HNRNPUL2, FAM20A, FUCA1, VSIG2, TGFA, CFI, CHST2, PTK7, GGTLC5P, RHPN1, TMC4, IGFBP6, AGR2, ANXA1, STXBP6,
ELOCP20, SERPINA1, RING1, COXFA4L2, SSBP4, PLEKHA4, RPS4X, FBN3, SFTA3, SLCO1C1, FOXP4, CDH3, KLHDC8A, BNIP3P15, SNX22, DTX4, ICAM5, TRDC, CRTC1, CLDN7, NMB, PKP4, OBP2B, TDRP, HGSNAT,
SNX1, FOXI2, RSPO4, NINJ1, KRTAP5-10, CDC42BPG, CLU, PTP4A3, CAMSAP3, RP11-848P1.7, PDLIM4, PRDM1, RAMP2, SLC22A17, ANKRD65, APLNR, DPRXP2, EPCAM, OR4D10, SPINT2, RP11-216L13.16, RAPGEF3, CBLN1, RNF128, SNX25,
RHOU, DAPL1, XXCOS-LUCA11.5, F11R, CRYGN, GJA4, VAMP8, TSTD1, ATP11A, CD164L2, VN1R85P, PAK1, SSTR3, RNF224, FSCN2, ZBTB42, ERBB2, GGT3P, THEM5, COX4I2, EPHB6, TRAV30, S100A4, TRAV27, NELL2,
S100A5, REN, C1orf115, DAB2IP, CARNS1, CRIP2, HPCAL4, ENPP7P11, KRTAP5-9, SUSD2, GGCT, VASN, ZNF319, PBXIP1, CLDN3, KRT27, SAT1, GJB3, PLXNB1, TSPAN9, CD63, RALY, PPL, CLDN16, GPR108,
PTCHD3P2, ITGB4, NHERF2, STIM1, CACNB1, ECM1, CRACDL, INPP5K, RAB34, C1orf116, GGT1, LBH, C2CD4D, TACSTD2, CTA-246H3.8, BPIFB5P, WARS1P1, RAB11B, C17orf107, RUSF1, CCHCR1, PROS1, GNL1, PDZRN4, RTL5,
SPRYD3, RIPPLY1, FAAH2, GGT2P, EPHB3, ENTPD2, PRKD2, PDE9A, LAD1, MAGEF1, EPOR, PRR36, DYNC2I2, STK32A, NAALADL1, MFSD6L, PLEKHH3, DNAJB2, ALKAL1, SYNDIG1L, HLA-DMB, GOLGA8A, TMEM125, MAP3K11, ARHGEF16,
KRTDAP, PPARD, MARCKSL1, KCNN4, LOC401913, PPP1R21, FAM171A2, ANKS6, TCIM, PPM1M, TRAK2, NFKBIL1, HIGD1B, ANO1, RARG, KIF22, AIP, DCST2, EIF4E3, PRSS23, UNC5B, LRP5L, ICAM1, SOX18, GGT8P,
EMC10, AQP5, CYBA, ERP27, GOLGA8B, ALS2CL, CHI3L2, LHPP, FRMD3, AC012314.1, AC012314.2, AC012314.3, AC012314.4, AC012314.5, AC012314.6, TIMP1, RP11-488L18.6, SELENOW, MAPK13, ARNT2, MAL, CISH, TMEM98, MST1R, HDAC1

Transcription factor: HEY2 (hes related family bHLH transcription factor with YRPW motif 2)
